(2R)-hydroxyphenylpyruvate reductase [NAD(P)H] activity
Macaca mulatta, Gene Ontology annotations

Catalysis of the reaction: (2R)-2-hydroxy-3-(4-hydroxyphenyl)propanoate + NAD(P)+ = 3-(4-hydroxyphenyl)pyruvate + NAD(P)H + H+.

Identifier: GO:0047995
Parent terms: is a (2R)-2-hydroxyacid dehydrogenase (NAD+) activity
Aspect: molecular function
Evidence codes: IEA electronic annotation

Genes annotated directly (1):
- MDH1 (malate dehydrogenase 1): enables, IEA
